Organism: Homo sapiens
Source: Enrichr library Rummagene transcription factors
Set type: gene sets mined from supplementary tables of open-access papers
Resource: https://rummagene.com/

Genes (1911):
CBLN1, SH3BP5, REEP4, RNF152, SPARC, RTL8B, PRTG, CTSB, ESM1, TANK, ABHD15, JAG1, TMX4, PHLDA2, PRMT2, HHAT, YAF2, TAGLN2, BAHCC1, GON7, GPSM3, CSTB, SLC66A2, ABLIM3, IFNAR1,
DUSP8, SPTB, SH3GLB1, PIK3IP1, GPX1, ARHGEF15, HEY1, CDK19, MAP3K6, PTPRB, VEGFC, ZNF436, EGFL7, SERTAD1, ENG, CTDSP1, TNFRSF10A, MPP4, LMO2, FRMPD2, TMEM88, WAS, PBK, RUSC2, NR2F1,
OAF, OTOGL, GSTK1, PIK3CG, ENOX1, ITSN2, GLUD2, UNC5B, RBM24, KIFAP3, CAP2, AP4B1, SP140L, PRR5, THBS1, FAM78A, APLF, CAPN2, MICB, CREG1, MAP1LC3B, GALNT18, PLVAP, CALCOCO1, AIM2,
CCDC81, CLK3, ACTR3, MDGA2, CDH11, MAMLD1, HCFC2, SELL, SCRN3, EMP3, SERTAD2, ZFHX3, EFNB2, AHNAK, SUSD6, TOM1L2, BAG3, LMF1, MBNL2, FAABTP, RCN3, ZNF467, GRAPL, MAPK12, CHCHD2,
NSDHL, ICAM1, SLIT2, SMURF2, RNASE4, OXSM, CALCRL, DPY19L1, FAM219A, SMOX, WDR13, TNFRSF10B, KDELR3, SPNS2, SLC45A4, DOCK10, B3GALT6, MPIG6B, IER3, PTPN7, PTGFR, RNF19A, HOMEZ, KIAA1210, MMP13,
COL6A2, BMI1, NIBAN2, MAP1LC3A, TYROBP, EMP1, SLC10A7, LURAP1L, IGFBP2, GREM1, MYO16, SERPINB1, HMOX2, PRND, SUCLG1, TIMP1, PDE4D, CHST15, ART4, CSRNP1, RAB33A, LCP2, SLFN11, NFATC1, ARHGAP29,
ATP7A, CCDC68, FOSL2, MARCKS, HAPLN1, ANO4, LAMC1, APOB, KLHL22, LGALS9C, SNX3, TCEAL9, SH2D3C, H2AJ, TCEAL1, KCNN3, FAM89B, CHIC2, PDK4, NDUFC2, DRP2, FURIN, BORCS7, FDPS, CDC37,
LRRN4, ELF1, EVA1A, RECK, CAST, ARL2BP, LPCAT2, ITPKB, NRROS, RAB6D, TAC1, CCDC22, PRUNE2, PTTG1IP, RGS4, LTK, S1PR1, NKX2-5, ITGB1, AGPAT3, RNF144A, PCGF5, VWF, STEAP1B, FES,
PRSS23, MICOS10-NBL1, RASSF2, SLC12A2, C2CD2L, RDX, HOXB5, CA8, H2BC13, IGFBP1, SLC6A12, CD34, MGAT2, SLFN5, RIPOR1, B3GLCT, TECPR1, ARHGDIB, TNFRSF9, CSRP1, SPN, PLAT, VAX1, OIT3, RAB32,
ACTR1B, SERPINB8, FBXL17, TOR4A, ZBTB47, PHACTR1, GSTA1, RAP1GDS1, P3H1, ANGPTL2, S100A3, BTG2, AK1, PCTP, TMEM74B, MTMR6, FAM124B, MAML3, MEIS1, RHAG, MTURN, NEK11, C5, RTN1, RCAN1,
SH3BGRL3, LDB2, TLR4, WIPI1, LIMCH1, PLCL1, CD46, LTBR, PMP22, ALX1, GNS, IRAG2, RELN, ADGRG6, CTSZ, FAS, GRN, TIPARP, RHOBTB3, ST6GALNAC3, PLOD3, HRH1, ROBO4, SYNJ2, GIMAP7,
LAYN, NEU1, EXOC3L2, CITED2, ZHX1, SERPINE1, HOXB8, FAR2, HCLS1, ITGB1BP1, HAVCR2, DUSP10, SSH2, RFLNB, PIK3R1, ADGRF4, TMEM204, CALU, IL33R, PARVA, DNAJC1, TNFSF12, POLR2L, CAT, TYK2,
LAT, MFSD1, BTN2A1, HOPX, HOXB4, CLDN5, ITGA4, GBP3, CRPPA, GATA6, FCGRT, ATXN1, TNXA, CFAP184, B4GALT1, CAV2, DSTN, NRGN, GDPD5, ZBTB38, XPNPEP1, MITF, STX12, CRHBP, MTRF1L,
PCDHGB6, FCER1G, DAB2, LIPA, FLYWCH2, ANTXR2, TMCC3, PXDC1, CLEC11A, JMJD6, TMEM154, STEAP1, PLAGL1, LAMB1, SYT17, PPBP, CHSY3, DDAH2, LUM, SPTA1, RAB4B, MAFB, EXOC3L1, ABCA3, NEDD4,
PAM, SMARCA2, HBE1, RADIL, POGLUT3, P4HA1, NTNG1, LTBP2, PTPN22, NUCB2, NLRP1, CLIC1, SPRYD7, RIT1, DBI, SASH1, IDNK, THSD7A, KITLG, BGN, ELMO1, MICALL1, UBE2B, EFNA1, CMTM3,
CXCR4, APPBP2, CALHM5, ST3GAL5, OPN3, ADAM19, DIPK1B, TMOD1, FAM161B, CD226, MMRN1, TNFRSF10D, ADRA1B, PCDHB15, CBLN2, BTN2A2, KLHDC8B, PITX2, TNFRSF10C, WLS, AMOTL2, CCNDBP1, HOXB3, PSD4, GLRX,
EDEM2, ZNF366, JAM3, RHCE, CCDC178, VAMP5, ZCCHC24, SYT11, GSN, FAM241A, ACSM2B, ABI3, SAMSN1, GSTA3, PRNP, RETSAT, NBL1, C1QTNF6, MBD2, B3GAT3, BEND7, ITM2B, ACTR10, MSL3, DERA,
PITRM1, ADAM12, ARHGAP24, S100A16, ACE, HERPUD2, GNAI1, DEGS1, HAGH, HAND1, SLC40A1, SYNPO, GMPR, ENPP4, BTBD10, GCOM1, CORO1C, SLC2A6, HSPB8, DNASE1L1, STARD3NL, CHST3, EPHA2, BIN2, PODN,
JAK1, CCM2, MMP9, SQOR, MAP1LC3B2, NUAK1, ARHGEF17, TBX20, HPGD, SPI1, LIX1L, PPIC, MSRB3, HMGCL, NABP1, PDE8A, SNX14, CD200R1L, ST3GAL1, SLC38A6, GET1, CD59, SKAP2, JUN, CPEB2,
LRP10, LYSMD2, POPDC3, MYDGF, AKR1C3, RAB31, FAM162B, SMAD6, LPAR5, NCALD, DTNBP1, DEPP1, ZNF518B, COL3A1, HBG1, UPP1, PNP, GLYCTK, SCGN, ANXA2, TICAM2, LGALS9, APLNR, HBD, CSF1R,
CXCL2, ARHGAP25, MAP1B, QPCT, ARPC2, NRG1, SMARCAL1, SERPINE2, FBN2, CYSLTR2, RPS6KA2, RENBP, BMP2K, RIOK3, TGFBI, LMF2, SLC35G2, GBA1, TM6SF1, TNFSF10, CARD6, FDXR, CLCF1, IL18R1, COL8A1,
SELPLG, PSAP, SUFU, GCLM, RPS6KA3, TRPV2, ZFYVE19, SLC20A1, HOXB9, ENKD1, UNC45B, STOML1, DIPK1C, MRC1, LBH, HTRA3, ARHGEF6, GPR85, CD3D, FAM89A, LGALS8, FABP3, PON2, RHOG, NMRK1,
ASB9, HPCAL1, ANPEP, RAP1B, IFNGR1, PRADC1, PEAR1, CARD19, PSTPIP2, WIPF1, TM4SF1, MAP3K3, ACVRL1, ELAPOR2, EPS8, DOCK4, RGCC, ITGA8, GLUD1, MYZAP, PCSK6, SHE, ITGB2, GSAP, GOLGA7B,
GJA4, SPATA7, TAL1, SEMA3G, BMP4, NDUFAF3, PYHIN1, CACNA1C, RPS6KA4, CCDC102A, CDADC1, DCBLD1, BMP2, PDLIM5, PALLD, PTCHD4, FAHD1, POLR2M, ADGRG1, SEL1L, PDP1, PDZD2, ATP6AP1, SHANK3, THBS3,
OSMR, LY6G6D, ABL2, CCDC71L, NCKAP1L, PECAM1, RAPGEF3, RNF103, ADGRF5, IER5, TMED3, SMAGP, GNB2, PRXL2A, PUS10, STAB1, CPPED1, DNAJB9, SOX18, HSD17B2, NFE2, CPXM2, LAT2, FKBP9, CEP19,
RHOC, RNASEK, CFH, NPAS2, TTC13, SLIT3, CCDC167, BAALC, GSTO1, COLEC10, PIEZO1, PTP4A3, PIEZO2, FGF12, MANEA, HTRA1, GNAI2, TDRD7, LDLRAD2, POU4F1, SLC35A1, GJA5, F2RL2, BFSP1, MLKL,
PPT2, EMC3, MYOM2, MAN2A2, ZEB2, CHD3, DNAAF9, MYO6, GSTA2, RCSD1, TMEM117, SUSD1, SYNGR2, TPM2, NLRC3, CMC2, GPRIN3, IL1RAP, NDRG1, MYCT1, IL17D, PPARGC1A, GRAP, SNCA, GNG11,
SLC35B3, WDR25, GPR137C, CTSO, TFPI, RASSF1, RAB6C, CDH13, FLRT2, ADGRA2, BORCS8, SOS2, GYPB, DCHS1, AKAP12, CCN1, SLC35D2, HERC3, TNFSF4, KL, POPDC1, VIM, DUSP14, ITFG1, ARHGDIA,
LIMS1, VAV3, PDE2A, SUN2, XIRP2, RILPL1, IRAK4, ELF4, SH3TC1, CCDC126, IFIT3, GRAMD1C, GUCY1B1, CDKN2A, LPAR6, AHR, MASP1, CSF2RB, RABIF, AKR1C4, TTLL1, FAM107B, H1-0, CARTPT, NAA38,
RGS18, NT5E, SGSH, FYN, EPB41L4A, KDR, RFX8, FLRT3, B2M, SAMD5, MARK4, PLP2, RALA, COL5A1, SRPX2, THSD1, POLK, CALM1, DENND4A, LAMA4, CDKN1C, TXNDC11, MSN, ZNF25, GREB1L,
KLF3, FLT1, DOCK9, PDGFD, TYMS, BCL6B, HBZ, SPATA18, VPS29, DPF3, CMPK2, ACSL5, BTK, SCO2, USP3, PARVB, PPP1R13B, CPNE5, MBNL1, TSC22D3, COL15A1, TMEM106A, MAN2B2, ITPRIPL2, TGM3,
CYP1A1, TNFAIP3, NAP1L5, ARID5B, TNXB, GIMAP4, PRG2, CMPK1, TMC6, THAP2, TIFA, SHB, PHLDA1, FBXO4, IL1B, IL7R, UBE2J1, SERF2, MSX1, DLC1, SH3PXD2A, MXRA7, CYP27A1, MLLT11, TFPI2,
FRMD8P1, LMNA, BNC1, MAN1A1, CUBN, FGD5, CREB5, CRIP2, NECAP2, FOSB, JAG2, FLNC, DOCK6, ANXA2P2, ZDHHC21, TTLL7, NAV3, KANK3, DOK1, MICOS13, LRRC32, SLFN12, TNFRSF14, IL11RA, NOSTRIN,
S100A11, MVK, INSYN2B, IL13RA1, ERG, SPP1, NPFFR2, ADA, CHMP6, PAPPA, CA13, EHBP1L1, COL4A1, GBP1, CDKN2B, HEMGN, SFXN3, PHF11, PLCD4, MEF2C, EVI2A, AIP, RIN1, EDEM1, NFKB1,
TMED5, APLN, CCDC3, ZEB1, RHOJ, EBF1, PDGFB, ADPRH, ARHGAP6, EXOC6, RAB27B, ANGPTL4, ZNF800, KRT80, IL3RA, GALNT1, SUMF2, IL17RA, ADAM15, P4HA2, RAC2, MORC4, HABP4, MYO1F, TST,
SPAG1, LRCH1, NRSN2, SMIM29, COL4A2, MGST2, RALB, GGACT, EML3, FDX1, ZDHHC14, ST3GAL6, LCP1, DOCK8, MGAM, SERPINB4, NPR1, ADGRL4, TMEM217, NUDT2, PDGFRA, UEVLD, TSPAN13, NUDT14, ARRB1,
HTR1F, MYO7A, TXNRD2, SLC39A13, SCN3B, NRG3, HECW2, PDGFC, ITPR1, GPR4, ADAMTS9, EGLN1, RGS10, FNDC3B, CDC42EP1, IQCK, RELL1, TAX1BP3, STMN2, DGCR6, TMC7, TBL2, PKIA, RABEP2, SLC38A10,
KLHL2, MVD, EXT2, GSTA5, RNFT1, JCAD, HAND2, CTSA, DEPTOR, TMEM109, TTC28, ETHE1, BCAP31, CAPNS1, ME3, IFT20, RALGDS, HGSNAT, KCNJ2, MYOF, TBC1D10B, MTUS1, MYO1C, PLXNA2, ZFPM2,
IL16, TXNDC5, EPAS1, IL6ST, SIPA1L2, TRPC6, SP140, MAGEH1, HID1, RAMP2, FREM1, MYL12A, CASP8, MAPKAPK2, PCDHB9, MATCAP2, CASP4, DNAJC6, PTK2B, CDKN2C, NRP2, DPYD, LRRC4, OAS3, GALC,
STX11, TSPO, NTRK2, ITGB3, NNMT, CXCL3, SELENOP, BHLHE40, SLC35E4, PCDHA4, MID2, P2RX1, LACC1, NXF3, SLA2, CEACAM21, CNTN4, GNA14, ATP2B4, TIMP2, GYPA, CST3, LY6G6F, FAM114A2, TNFRSF19,
CCRL2, DAZAP2, ZNF521, NCF4, RAB5C, TMEM87B, RIN2, GMFG, OPRL1, PTX3, PRRX1, RTL8C, MXD4, SLITRK4, KCNA6, PDE7B, SIRT2, ACSM2A, NRP1, DAP, MARCHF4, CPM, DRAM1, GIT2, LGALS1,
TYMP, GYPE, MMP2, DNAJB4, DYNC1I1, GIMAP8, SLCO2B1, TCIRG1, OPTN, SUCNR1, CHMP3, STAT5A, COMMD3-BMI1, GDF15, POLR3GL, SLC48A1, PCDH10, PRR5L, MYH9, MTSS1, RGS3, PVR, ACKR3, EFEMP2, CD274,
TANC1, EIPR1, DYSF, SC5D, GPX8, NHERF2, ELFN1, FAM43A, RAB9B, CEP89, RFTN1, ABHD6, CA2, ATF6, SYTL5, AP2S1, RHOB, MICA, NID1, COL5A2, ARRDC2, STXBP5, NCOA4, IL6, PPP1R16B,
JAK2, EOLA2, TMUB2, ITGA10, BCORL1, SPTAN1, KCTD12, EHD4, TRIM8, STARD8, LTBP1, RGS12, HYAL2, PCDHA2, CSGALNACT1, TACC1, NOS3, FNBP1, S100A4, NLRP3, MOSPD1, BAMBI, GAB3, CLCN4, PDE3A,
UBASH3B, CD109, NR2F2, FEZ1, TRIM38, AKT3, NOMO3, DUSP3, ST6GALNAC6, TBC1D9, SFRP4, LOXL4, TFAP2A, RELA, CD40, KIFC3, KMT5A, MLC1, KCTD21, PROS1, IRF2, LEPROT, MFNG, APCDD1, TSHZ1,
DMTN, SLFN13, GFI1B, LRRC17, MED8, LIFR, GPATCH11, MOCS2, FUT8, PPFIBP1, FOXD1, CDYL2, FBN1, FILIP1L, HEG1, ATP6V0D1, TIPE1, GIMAP1, CPQ, DAD1, ZFYVE16, TMOD2, FAM114A1, COBLL1, TBX18,
HSD17B14, TXNIP, SNX7, RIN3, FILIP1, BCL6, MFSD2B, PRKCE, HHEX, HS3ST1, KIAA1549L, REEP3, CRTC3, IDH2, LENG1, COLGALT1, TM9SF1, MCTP1, PRDM1, SAT1, SBDS, AFAP1L2, BCAP29, SEC14L1, ALDH2,
PXDN, PCDHA10, UACA, DKK1, TERF2IP, MYO3B, PTGS1, LOX, ILK, EMILIN2, GADD45A, PLPP4, YJU2B, GAD1, CAP1, SRR, HOXB6, SOX5, A2M, ANXA6, SDSL, SLFN12L, INSIG2, RASIP1, PRXL2C,
IL1A, LGALS9B, TNRC18, MNDA, ARRDC3, CRELD1, LIG4, IGF2, HEXB, GAB4, POU2F2, PCDH17, HOXD1, DGKA, CCND3, CXCL1, FN1, ST8SIA4, BACE1, CASP5, KCNF1, EVA1B, SGCE, MAP3K5, ARPC5,
SLC22A4, NAGLU, JOSD2, HEXA, DYNLT3, PLXND1, ECE1, GIMAP6, ARFGAP3, RP1L1, CREM, PLK2, APBB1IP, SLC46A3, PXK, FEZ2, NDUFC2-KCTD14, SP6, TMEM233, SMPDL3A, BMPR2, WWTR1, MICAL2, SLC25A20, CCDC50,
SDF4, SSBP2, CD151, SLC43A2, GYPC, DENND3, CIB1, SDCCAG8, PLCB2, OAS1, FOXC1, NOX4, FOXA1, SPTBN5, TTC7B, SOX17, PTPRE, SYNE3, MAF, PPP3CC, ZNF704, ARMCX3, ULBP3, FRMD4B, ULBP1,
SCARF1, PIM3, BCL7C, ZNF516, IFNAR2, SULT1C4, CLIP1, CAMK2D, MARCHF3, WDR47, PCDHGB7, AKR1C1, SCHIP1, LSP1, CD44, TMEM156, SLC1A4, DIO3, ABCB10, CPNE2, ATOX1, CDH5, RGS1, CLTB, LRRC8C,
HSPG2, CD300LG, FKBP7, PLOD1, MYL4, FZD4, HBA2, CRYL1, NR5A2, NMI, SYNJ1, RUNX1, ARSA, GATA4, FZD1, FOLH1B, ZFAND2B, SMPD1, CRIM1, MEIS2, CORO2B, RAPH1, ADD3, GADD45B, DCLK2,
ESAM, HOXB7, TNR, ENC1, CYYR1, INPP5D, CFL2, IKBIP, MAFF, DLK1, ITGAV, DUSP18, FBXL3, LYL1, GIMAP5, COMMD3, CAV1, BCL10, TICAM1, BTN2A3P, GSTM3, ADCY4, PALM2AKAP2, ENTPD1, GAS2L1,
ANKRD1, SLC6A17, ORAI3, HYI, CORO1B, ACSS2, CACNB3, NOL4L, ARHGAP31, CSGALNACT2, WNT11, PCDH7, MAST4, CD99, AFAP1L1, ARHGEF3, AFAP1, EMCN, TNK2, SNRK, TGFB1, ZNF503, ANXA5, MSRA, AMFR,
TSPAN18, INSIG1, CD164, MECOM, EFCAB14, EPHB3, SLC7A7, SPIN4, PIGH, ANXA1, CTSG, PRR29, TET2, RASGRP3, IGFBP3, TWF1, EEF1AKMT1, MGAT4A, PF4V1, CEP112, ADORA2A, RNF6, SAMD14, HHIP, CHCHD2P9,
ITPRID2, TFEC, EOLA1, SERPINB6, EVA1C, TMEM255B, PPM1F, ZFYVE1, FAT4, LRRC27, NPR3, RAB29, ARHGAP28, HIP1R, HLX, PREX1, RNH1, RBMS3, CNPY4, ARHGAP18, GP1BA, ADORA2B, KLHL5, WT1, ITGA3,
LAMP2, ITGAL, MYOZ2, TIMP3, GALE, DHX32, LYST, SYNM, CALCOCO2, TGFB2, MICALL2, TMEM123, LRIG3, TOX2, TGFBR3, CLEC1B, HBEGF, TNFAIP1, ITGA9, CD63, COL25A1, TUBB1, ACOT11, ARPC1B, BMP1,
PLAUR, HS1BP3, GAPT, GIPC1, CYB5R1, DNAJC3, TMEM263, TANGO2, NCEH1, EGFLAM, ARHGAP10, LDLRAD4, GPX7, CAVIN2, NID2, PDE1C, PLEK, FRMD4A, YPEL5, SLC16A3, CD53, GNG2, TMEM100, GNPDA2, PLEKHO1,
LYVE1, ECSCR, SPACDR, HBB, NOMO1, TLR6, PRKCH, ULBP2, DUSP1, TREM2, IRAK2, CTSL, NDUFB7, VPS28, IDS, PRKAA1, PROCR, TMSB4X, INKA1, KLF6, RAB6A, SLC9A9, SERINC1, EDN1, ATP1B1,
ATP6V0E1, TMEM9B, NBEAL1, ANGPT2, ENDOD1, RRAGA, TMBIM1, TSPAN32, TP53INP2, LONRF3, KIF5B, CKAP4, TTC3, TP53INP1, EOGT, CLEC1A, HECA, ICAM2, SRPX, TMEM150C, TCIM, PCDHB10, IL1R1, ARPC3, TNS2,
AGFG2, CDH20, SLC9B2, PTPRC, IL11, LPIN1, PTGR3, DKK3, PRCP, PGF, NTAN1, PLA2G15, PHF19, HIVEP3, FCHO2, SETBP1, CMTM5, TUBA1A, OS9, ARHGAP20, ALAS2, SIL1, ST3GAL3, PALM, LAMB2,
TMED9, SOX7, CCSER2, CDKN1A, DACH1, GBP2, VEPH1, RAP1BL, ITGA2, HSD17B11, HRAS, PTGS2, DHRS7B, DISC1, LAPTM5, COLEC12, C1GALT1C1, SLC26A2, PDE8B, ACYP2, CIAO3, SHC2, ARL6IP5, OSTF1, SRGN,
BTBD6, CTSV, FHIP2B, DGKH, PIR, IER3IP1, ATP8B4, RNF103-CHMP3, TMEM53, SYNE1, PCYT2, NFKB2, NRN1, CPNE8, GIPC3, WBP2, ARHGEF28, ABCA4, TXK, NAA30, KCNC4, NPPB, ABHD17A, CLEC14A, CASP7,
GAB2, ASXL1, ZC3H12C, DGCR6L, DPH3, CHAC1, NOL3, KALRN, CD200R1, CD69, MVP, MAP4K4, FOLH1, IGFBP5, EPDR1, UNC5C, TMEM219, GUCY1A1, GLCE, KCNJ15, ITM2A, MAP3K11, DIPK2B, EHD3, NOTCH4,
STK10, BMP6, NETO2, CCPG1, CAMK1, FYB1, UBTD1, WNK4, NOG, ZBTB16, ITGA1, AKT1, TLN1, ZBTB42, ITGA2B, CPED1, PDLIM3, FZD8, AQP1, KRCC1, THEM6, CCL2, VPS37B, BAD, ECM1,
CD47, BMPER, TSPAN12, SERPINB3, FLT4, TBX15, RASSF8, PLXNA3, FLI1, GFI1, HOXB2, LNPEP, STAC, RTL5, F2R, GASK1B, PDE4B, NGFR, RRP8, STARD13, IGFBP4, NAGK, CFAP161, ITGA5, CCDC85A,
LPXN, FRMD3, MAP4K2, TSPAN11, EHD1, TRIM47, GATA1, MMRN2, KIF13B, TMEM217B, SMTN, SHROOM4, MYL12B, BMP10, GAP43, PPP1R18, MRI1, RSPO3, TMSB10, LRMDA, LXN, CYB561A3, RNASE1, PWWP3B, BRI3,
NQO1, APOD, MAP7D1, INPP1, LOXL2, APBA1, DNAI4, NFKBIA, RAI1, GSDME, SOAT1, TGFBR2, RNF14, TIE1, PCDH12, ADAM9, MFAP3L, SPRYD3, EFEMP1, TNIP1, SLC25A30, SOX6, LIPG, S100A6, NUMB,
PLK3, RFTN2, PLEK2, TMEM179B, IL10RB, RHD, CFAP45, MYLK, RNF149, ASL, HBA1, SNAI2, SULT1C3, SH3TC2, CAVIN1, C1QTNF3, MAPK11, MAP3K7CL, SVIL, GRK5, TMEM50B, TMEM163, NPDC1, RGS5, SIAE,
APOLD1, VSIR, WASHC3, CYB5D2, THBD, ATOSB, TSPAN15, ISG15, TNFSF12-TNFSF13, RP9, SYTL4, ASB8, ADAMTS18, KLHL6, NTN4, CKLF, RB1, SLC31A2, YPEL2, TTR, VASH1, TEX264, SELP, BACE2, FRMPD2B,
MMP14, JUNB, PNPLA8, MMP10, FABP4, TMX3, IL6R, ELOVL1, RAP1A, TCF19, SLC43A3, TNFRSF1B, MAP1A, CALHM4, CNRIP1, PLD1, MRC2, CYRIA, NIPSNAP3A, CTBS, TAMALIN, FERMT3, ETS1, PTPRM, FRMD8,
CDKN2D, DCC, TNFRSF11B, MCAM, SPHK1, MYRF, RTL8A, CHST1, RGS20, TMEM65, SH2B3, HBG2, TGM2, RGL1, CD302, GBE1, MAGED2, KLHL4, ACTA2, SGMS2, PTHLH, SOST, DYNLT2B, ACOX3, IGFBP7,
CD82, COL5A3, KDM6B, USHBP1, CCDC92, GATA3, DDIT3, VAMP3, DCAF6, TBXAS1, SMYD2, PKIG, ITGA11, LDLR, ASAP2, PCYOX1L, SPTBN1, PCDHB16, STING1, CD248, PIK3CA, SULF2, ORAI2, CD84, SETD7,
TUBB6, PLEKHG1, CLN5, CD93, ATG4A, KLF2, TMEFF1, CCN2, MPP1, LEPR, PEA15, CDK17, DLL4, NOD1, CHPF2, TBX3, MPC1, RRAS, ELK3, MSANTD3-TMEFF1, MYL6, BTG1, GATA2, RP2, SLC17A5,
NOMO2, IL31RA, ADRA2A, ENTPD5, LPL, PURA, PF4, NIN, AKR1C2, PHC2, MAN1B1, FMN2, ME1, CD99L2, SLC30A4, NIPSNAP3B, STIM1, RWDD1, ACOT9, FBXL2, TMEM107, HERPUD1, LYPD6B, CD244, PALMD,
ARHGEF12, DNAH1, MMP1, DPH3P1, OSGIN1, CD68, DCTN3, TGFB1I1, PITPNM2, LY96, ANGPT1

Gene list: PMC5390115-mmc3.xlsx-DE Lists Exp 2-H1-EC2 3-Fold TCF15
Study: PMC5390115
